Set: absent vibrissae
Species: Mus musculus (genes given as human orthologs)
Database: Harmonizome dataset MPO Gene-Phenotype Associations
Description: absence of the stiff hairs that project from the face around the nose of most mammals, and which act as touch receptors (Mammalian Phenotype Ontology, MP_0001284)
Link: http://www.informatics.jax.org/searches/Phat.cgi?id=MP:0001284
Set type: phenotype
Association: gene-phenotype associations from phenotyping studies of knockout mice
Measurement: association by various assays depending on phenotype

Genes (21):
ATP7A, CHUK, CTSV, DSG4, EDA, EGFR, FOXI3, FOXN1, HOXC13, INHBA, IRF6, KRT17, LEF1, PRSS8, RIPK4, SCNN1B, SLC52A2, SP6, ST14, TP63, TRPS1
